Organism: Mus musculus
Source: miEAA, NPInter mature

microRNAs (7):
- mmu-miR-195a-5p
- mmu-miR-362-5p
- mmu-miR-6370
- mmu-miR-128-3p
- mmu-miR-329-3p
- mmu-miR-6539
- mmu-miR-144-3p

microRNA set: NONMMUG019668
